Organism: Homo sapiens
Source: Human Phenotype Ontology gene annotations

Genes with this phenotype in their diseases (1):
- GATM (glycine amidinotransferase): AGAT deficiency (OMIM:612718, 1/2)

Phenotype: Decreased circulating guanidinoacetic acid concentration
The concentration of guanidinoacetic acid in the blood circulation is below the lower limit of normal.
Identifier: HP:6001352
Synonyms: Low serum GAA concentration; Reduced circulating guanidinoacetic acid concentration
Parent terms: is a Abnormal circulating proteinogenic amino acid derivative concentration
